# Coronary atherosclerosis

Organism: Homo sapiens
Source: miEAA, MNDR precursor

microRNAs (1):
- hsa-mir-21
